intestinal bulb epithelium
Danio rerio, ZFIN single-gene phenotypes, by affected structure or process

Intestinal epithelium which lines the lumen of the intestinal bulb.

Identifier: ZFA:0005126
Parent terms: is a intestinal epithelium; part of intestinal bulb
Aspect: zebrafish anatomy

Genes whose perturbation gives this phenotype (9):
- ahctf1 (AT-hook containing transcription factor 1): (decreased thickness) ahctf1<ti262c/ti262c> ZDB-PUB-090406-2; (nuclear pore absent) ahctf1<ti262c/ti262c> ZDB-PUB-090406-2; (surface feature shape) ahctf1<ti262c/ti262c> ZDB-PUB-090406-2
- axin1 (axin 1): (increased thickness) axin1<tm213/tm213> ZDB-PUB-101011-48; (disorganized) axin1<tm213/tm213> ZDB-PUB-101011-48; (cellular quality) axin1<tm213/tm213> ZDB-PUB-101011-48
- ezh2 (enhancer of zeste 2 polycomb repressive complex 2 subunit): (morphology) ezh2<ul2/ul2> ZDB-PUB-170910-3
- myo1b (myosin IB): (flat) myo1b<idv11/idv11>; pd1034Tg (TL) ZDB-PUB-241206-2; (intestinal villus decreased length) myo1b<idv11/idv11>; pd1034Tg (TL) ZDB-PUB-241206-2; (flat) pd1034Tg + MO2-myo1b (TL) ZDB-PUB-241206-2
- nr3c1 (nuclear receptor subfamily 3, group C, member 1 (glucocorticoid receptor)): (decreased thickness) nr3c1<ia30/ia30> ZDB-PUB-170701-5
- ptbp1a (polypyrimidine tract binding protein 1a): (intestinal villus increased circumference) ptbp1a<p50ada/p50ada> (TU) ZDB-PUB-090217-11; (goblet cell decreased amount) ptbp1a<p50ada/p50ada> (TU) ZDB-PUB-090217-11; (apoptotic process increased occurrence) ptbp1a<p50ada/p50ada> (AB) ZDB-PUB-090217-11; 3 more
- pwp2h (PWP2 small subunit processome component): (apical-basal axis relative to substrate decreased length) pwp2h<s450/s450>; s854Tg ZDB-PUB-130308-3
- ttc7a (tetratricopeptide repeat domain 7A): (stratified) ttc7a<zf3351/zf3351> ZDB-PUB-191120-12; (apoptotic process increased process quality) ttc7a<zf3351/zf3351> ZDB-PUB-191120-12
- unc45a (unc-45 myosin chaperone A): (surface feature shape) unc45a<tr12/tr12> ZDB-PUB-181212-31
